GO term: endoplasmic reticulum tubular network formation
Species: Xenopus tropicalis
Database: Gene Ontology annotations
Description: The aggregation, arrangement and bonding together of a set of components to form the endoplasmic reticulum (ER) tubular network. The ER tubular network is the ER part that comprises the membranes with high curvature in cross-section.
Identifier: GO:0071787
Synonyms: endoplasmic reticulum tubular network assembly; ER tubular network assembly; ER tubular network formation
Parent terms: is a cellular component assembly; is a endoplasmic reticulum tubular network organization
Aspect: biological process
Evidence codes: IBA biological aspect of ancestor; IEA electronic annotation

Genes annotated directly (3):
- rtn3 (reticulon 3): involved in, IBA
- rtn4 (reticulon 4): involved in, IBA
- zfyve27 (zinc finger FYVE domain containing 27): acts upstream of or within, IEA | involved in, IBA
